Organism: Homo sapiens
Source: Enrichr library GO Biological Process 2026
Set type: genes annotated to a Gene Ontology biological process
Resource: http://www.geneontology.org/

Genes (20):
- CALM2 (calmodulin 2)
- PPP3R2 (protein phosphatase 3 regulatory subunit B, beta)
- FKBP1B (FKBP prolyl isomerase 1B)
- PPP3CB (protein phosphatase 3 catalytic subunit beta)
- MCUB (mitochondrial calcium uniporter dominant negative subunit beta)
- GSTO1 (glutathione S-transferase omega 1)
- BIN1 (bridging integrator 1)
- ATP1A2 (ATPase Na+/K+ transporting subunit alpha 2)
- PPP3CC (protein phosphatase 3 catalytic subunit gamma)
- NOS1 (nitric oxide synthase 1)
- CALCA (calcitonin related polypeptide alpha)
- PPP3R1 (protein phosphatase 3 regulatory subunit B, alpha)
- CBARP (CACN subunit beta associated regulatory protein)
- PPP3CA (protein phosphatase 3 catalytic subunit alpha)
- VDAC1 (voltage dependent anion channel 1)
- UCP2 (uncoupling protein 2)
- SESTD1 (SEC14 and spectrin domain containing 1)
- TMBIM6 (transmembrane BAX inhibitor motif containing 6)
- EPO (erythropoietin)
- YWHAE (tyrosine 3-monooxygenase/tryptophan 5-monooxygenase activation protein epsilon)

Set: Negative Regulation of Calcium Ion Transmembrane Transport (GO:1903170)
